Organism: Danio rerio
Source: Alliance of Genome Resources disease annotations
Evidence codes: IEA electronic annotation

Associated genes (2):
- pdcd10b (programmed cell death 10b): implicated via orthology, IEA based on PDCD10 (Hsa); IEA based on PDCD10 (Hsa), Pdcd10 (Mmu)
- pdcd10a (programmed cell death 10a): implicated via orthology, IEA based on PDCD10 (Hsa); IEA based on PDCD10 (Hsa), Pdcd10 (Mmu)

Disease: cerebral cavernous malformation 3
A cerebral cavernous malformation that has material basis in mutation in the PDCD10 gene on chromosome 3q26.1.
Identifier: DOID:0060671
Synonyms: CCM3; cerebral cavernous malformations 3; PDCD10-related disorder
Parent terms: is a autosomal dominant disease; is a intellectual disability; is a Familial Cerebral Cavernous Malformation; is a Micrognathism
